Organism: Xenopus tropicalis
Source: Alliance of Genome Resources disease annotations
Evidence codes: IEA electronic annotation

Associated genes (1):
- pde6a (phosphodiesterase 6A): implicated via orthology, IEA based on PDE6A (Hsa)

Disease: retinitis pigmentosa 43
A retinitis pigmentosa that has material basis in mutation in the PDE6A gene on chromosome 5q31-q33.
Identifier: DOID:0110379
Synonyms: PDE6A-RELATED CONDITION; PDE6A-RELATED DISORDERS; Rod-cone dysplasia 3; RP43
Parent terms: is a retinitis pigmentosa
